Organism: Homo sapiens
Source: Enrichr library Jensen COMPARTMENTS
Set type: proteins located in a subcellular compartment
Resource: http://compartments.jensenlab.org/

Genes (99):
NELFCD, MGAT2, ACTR3B, SERPINI1, CES1, TP63, MOB2, ZNF521, ACTR3, FHL1, CDC42, ACTR3C, ARHGAP1, PLS1, AGA, KRT20, AQP8, PMAIP1, DYNC1H1, PRRT2, NMUR2, RHOH, ATP6V1C2, RHOG, MYBL1,
AHSG, SLC20A2, LATS1, ATP6V1A, NCF4, PALLD, PCLAF, EXOC8, SEC63, SIK1, MAP4K2, ADSL, SFTPB, SEPTIN4, STARD13, SEPTIN7, OSBP, NDE1, COPA, EXOC7, AFG1L, ACTR10, KIF1A, NDEL1, CARS1,
COL7A1, LIN9, IFT172, CDC14A, TAGLN3, FLNC, SRI, KLHL27, NT5M, VEZT, CENPE, OAT, PLAGL2, UGP2, PPAN, ATP6V1C1, TNFRSF17, STK38L, RAB40AL, FMN1, EXOC2, PMM1, PXN, HAO1, CKAP5,
CYTH1, EXOC1, PLTP, SFTPA2, RAB2A, ZNF85, STOM, REM1, CLEC7A, NME1-NME2, NSF, SRC, CXCL2, EXOC3, ATP11A, PRKCA, WAS, RGN, EXOC5, ESPL1, PDZD2, PAFAH1B1, TRIP10, SKAP2

Gene set: Hyphal tip
